Organism: Rattus norvegicus
Source: Gene Ontology annotations
Aspect: molecular function
Evidence codes: IEA electronic annotation; IMP mutant phenotype; ISO sequence orthology

Genes annotated directly (1):
- Scly: enables, IMP PMID:20164179; IEA; ISO

GO term: selenocysteine lyase activity
Catalysis of the reaction: L-selenocysteine + reduced acceptor = hydrogen selenide + L-alanine + acceptor.
Identifier: GO:0009000
Parent terms: is a carbon-sulfur lyase activity
